Gene list: Hepatobiliary Disease
Species: Homo sapiens
Database: Harmonizome dataset DisGeNET Gene-Disease Associations
Description: A gastrointestinal system disease that is located_in the liver and/or biliary tract. (Human Disease Ontology, DOID_3118)
Link: https://www.disgenet.org/browser/0/1/0/C0267792
Set type: disease
Association: gene-disease associations curated from genetic association studies
Measurement: genetic association by data aggregation from genome-wide association and other genetic association studies

Genes (12):
ABCB4, AKR1B1, CFTR, FBN2, FDXR, FECH, KMT2B, KMT2D, NR1H4, SERPINA1, TJP2, TP53
